EIF4H (Homo sapiens): relations recorded in MSigDB transcription factor motif sets

EIF4H has its expression controlled by ESRRA; FOXF2; FOXO4; MEIS1.